# BIOCARTA_NEUTROPHIL_PATHWAY

Organism: Mus musculus
Source: MSigDB 2026.2.Mm, BioCarta pathways

Neutrophil and Its Surface Molecules

Members (8):
- Cd44 (CD44 antigen)
- Icam1 (intercellular adhesion molecule 1)
- Itgal (integrin alpha L)
- Itgam (integrin alpha M)
- Itgb2 (integrin beta 2)
- Pecam1 (platelet/endothelial cell adhesion molecule 1)
- Sele (selectin, endothelial cell)
- Sell (selectin, lymphocyte)
